PMC10948527__F2
Homo sapiens, Harmonizome dataset PFOCR Pathway Figure Associations 2024

SHP2 signaling pathways: SHP2-dependent signaling in both developing and established cancer cells is illustrated, with arrows denoting positive regulators and T-bars indicating negative regulators (Pathway Figure Optical Character Recognition, )

Study: PMC10948527
Link: https://pfocr.wikipathways.org/figures/PMC10948527__F2.html
Set type: pathway
Association: protein-pathway associations extracted from figures in published literature
Measurement: association by literature curation

Genes (8):
IRS1 KSR1 GRB2 CCND1 CTNNB1 GAB2 MTOR SRC
